Relations of Homo sapiens ZDHHC22 in MSigDB transcription factor motif sets, through Pathway Commons

ZDHHC22 has its expression controlled by FOXO4; GATA1; MEF2A; NR3C1; RREB1; SMAD3.